# PRIMA-1

Organism: Homo sapiens
Source: Probes & Drugs

Targets (7):
- CYP2C19 (cytochrome P450 family 2 subfamily C member 19): biochemical pActivity 6.2
- RORC (RAR related orphan receptor C): biochemical pActivity 4.88
- MAPT (microtubule associated protein tau): biochemical pActivity 4.7
- KMT2A (lysine methyltransferase 2A): biochemical pActivity 4.4
- CYP2C9 (cytochrome P450 family 2 subfamily C member 9): biochemical pActivity 7.2
- LEF: biochemical pActivity 4.9
- MEN1 (menin 1): biochemical pActivity 4.4
